# GO0035264 multicellular organism growth

Organism: Rattus norvegicus
Source: miEAA, miRWalk GO mature

microRNAs (11):
- rno-miR-1-3p
- rno-miR-206-3p
- rno-miR-23a-3p
- rno-miR-30a-5p
- rno-miR-30b-5p
- rno-miR-30c-5p
- rno-miR-30d-5p
- rno-miR-30e-5p
- rno-miR-320-3p
- rno-miR-494-3p
- rno-miR-92a-3p
